Set: PMC5354678-oncotarget-08-10531-s007.xlsx-Chea Up PIK3Ca Altered T Test s-Unnamed 10
Species: Homo sapiens
Database: Enrichr library Rummagene signatures
Study: PMC5354678
Set type: gene sets mined from supplementary tables of open-access papers
Resource: https://rummagene.com/

Labelled up (15):
CLDN14 DNAJB13 EBF4 HSD17B1 IK JAKMIP3 KRT2 KY PCDH15 PNN POLR3E PSTK SYT17 UNC45B ZMAT5
